# 5'-3' DNA helicase activity

Organism: Homo sapiens
Source: Gene Ontology annotations
Aspect: molecular function
Evidence codes: EXP inferred from experiment; IBA biological aspect of ancestor; IDA direct assay; IEA electronic annotation; NAS non-traceable author statement; TAS traceable author statement

Unwinding a DNA helix in the 5' to 3' direction, driven by ATP hydrolysis.

Genes annotated directly (11):
- TWNK (twinkle mtDNA helicase): enables, IDA PMID:12975372; IDA PMID:15167897; EXP PMID:17324440; EXP PMID:18039713; 7 more
- ERCC2 (ERCC excision repair 2, TFIIH core complex helicase subunit): enables, IDA PMID:11445587; EXP PMID:31253769; EXP PMID:8413672; IDA PMID:8663148; 2 more
- DDX11 (DEAD/H-box helicase 11): enables, EXP PMID:10648783; IDA PMID:18499658; EXP PMID:22102414; IEA
- IGHMBP2 (immunoglobulin mu DNA binding protein 2): enables, IDA PMID:19158098; IEA; IBA
- UPF1 (UPF1 RNA helicase and ATPase): enables, IDA PMID:26138914; IEA
- PIF1 (PIF1 5'-to-3' DNA helicase): enables, IDA PMID:16522649; EXP PMID:17827721; EXP PMID:18835853; EXP PMID:19700773; 3 more
- DNA2 (DNA replication helicase/nuclease 2): enables, IDA PMID:20019387
- ZGRF1 (zinc finger GRF-type containing 1): enables, IDA PMID:32640219; IEA
- HELB (DNA helicase B): enables, IDA PMID:12181327; IEA; IBA
- BRIP1 (BRCA1 interacting DNA helicase 1): enables, IDA PMID:14983014; EXP PMID:20639400; IDA PMID:36608669; IEA
- SETX (senataxin): enables, IDA PMID:36864660; IEA

Complexes and other annotated entities (2):
- General transcription factor TFIIH complex: enables, NAS PMID:22572993
- BRCA1-B complex: enables, NAS PMID:22369660

Identifier: GO:0043139
Synonyms: 5' to 3' DNA helicase activity; ATP-dependent 5' to 3' DNA helicase activity; ATP-dependent 5'-3' DNA helicase activity
Parent terms: is a DNA helicase activity
